PD182251
Homo sapiens, Probes & Drugs

Targets (4):
- GABRA1 (gamma-aminobutyric acid type A receptor subunit alpha1): cellular pActivity 5.54
- GABRA5 (gamma-aminobutyric acid type A receptor subunit alpha5): biochemical pActivity 5.66
- GABRB3 (gamma-aminobutyric acid type A receptor subunit beta3): biochemical pActivity 5.66
- GABRG2 (gamma-aminobutyric acid type A receptor subunit gamma2): biochemical pActivity 5.66
